# De Toni-Debre-Fanconi Syndrome

Organism: Homo sapiens
Source: DisGeNET, curated associations
Class: Disease or Syndrome

Associated genes (4):
- EHHADH (enoyl-CoA hydratase and 3-hydroxyacyl CoA dehydrogenase): score 0.30; CTD; 0 papers
- GPX3 (glutathione peroxidase 3): score 0.30; CTD; 1 papers
- SLC2A2 (solute carrier family 2 member 2): score 0.30; CTD; 1 papers
- SLC34A1 (solute carrier family 34 member 1): score 0.30; CTD; 0 papers

UMLS: C1857395
